# alkylglycerol kinase activity

Organism: Mus musculus
Source: Gene Ontology annotations
Aspect: molecular function
Evidence codes: IEA electronic annotation

Catalysis of the reaction: 1-alkyl-sn-glycerol + ATP = 1-alkyl-sn-glycerol 3-phosphate + ADP + 2 H+.

Genes annotated directly (3):
- Dgka (diacylglycerol kinase, alpha): enables, IEA
- Dgkq (diacylglycerol kinase, theta): enables, IEA
- Dgkz (diacylglycerol kinase zeta): enables, IEA

Identifier: GO:0047649
Parent terms: is a kinase activity; is a phosphotransferase activity, alcohol group as acceptor
